Organism: Canis lupus familiaris
Source: Gene Ontology annotations
Aspect: biological process
Evidence codes: IBA biological aspect of ancestor; IEA electronic annotation

Genes annotated directly (2):
- SULT1C4 (sulfotransferase family 1C member 4): involved in, IEA
- AKR1C3 (aldo-keto reductase family 1, member C3 (3-alpha hydroxysteroid dehydrogenase, type II)): involved in, IBA

GO term: doxorubicin metabolic process
The chemical reactions and pathways involving doxorubicin, an anthracycline antibiotic, used in cancer chemotherapy.
Identifier: GO:0044598
Parent terms: is a glycoside metabolic process; is a polyketide metabolic process; is a primary alcohol metabolic process; is a ketone metabolic process; is a tertiary alcohol metabolic process
